Organism: Homo sapiens
Source: Enrichr library Jensen TISSUES
Set type: genes or proteins expressed in a tissue or cell type
Resource: http://tissues.jensenlab.org/

Genes (15):
- CCDC140 (CCDC140 long non-coding RNA)
- DMD (dystrophin)
- IGF1 (insulin like growth factor 1)
- IGFN1 (immunoglobulin like and fibronectin type III domain containing 1)
- MIR206 (microRNA 206)
- MYF5 (myogenic factor 5)
- MYF6 (myogenic factor 6)
- MYOD1 (myogenic differentiation 1)
- MYOG (myogenin)
- NOTCH1 (notch receptor 1)
- NUMB (NUMB endocytic adaptor protein)
- PAX3 (paired box 3)
- PAX7 (paired box 7)
- PEG3 (paternally expressed 3)
- RTL3 (retrotransposon Gag like 3)

Set: Muscle_stem_cell
